Thick Ascending Limb Cell, kidney
Homo sapiens, Human Reference Atlas ASCT+B tables

Located in: Loop of Henle (Thick Limb)
Organ: kidney
References: PMID:31249312, PMCID:PMC6597610; https://doi.org/10.1038/s41467-019-10861-2; PMID:31689386; https://doi.org/10.1016/j.devcel.2019.10.005; https://doi.org/10.1172/jci.insight.133267

Gene markers (5):
- ATP1A1 (ATPase Na+/K+ transporting subunit alpha 1)
- CASR (calcium sensing receptor)
- UMOD (uromodulin)
- SLC12A1 (solute carrier family 12 member 1)
- CDH1 (cadherin 1)

Protein markers (3):
ATP1A1, CDH1, UMOD
